# anterograde trans-synaptic signaling

Organism: Homo sapiens
Source: Harmonizome dataset GO Biological Process Annotations 2025
Set type: biological process
Association: gene-biological process associations from curated gene annotations
Measurement: association by literature curation

Genes (190):
DTNA, MYCBPAP, GPRIN1, HTR2C, PRG2, HTR3A, PDE7B, ATXN3, PCDHB4, CACNA1A, CHRM1, DHX34, GABRR3, SPG11, GABRR1, NPY5R, MTNR1B, SYT3, PNOC, HTR1E, CHRNB1, MPP2, KCNC4, CHRM5, CHRNA5,
CHRNE, MPZ, GABRB2, SLC1A6, DLG1, SLC6A2, OPRK1, AMPH, KCNN1, DRD5, HTR2A, NPTX1, SLC12A5, GAD2, NPFF, HRH2, KCNK3, SDCBP, SNCB, SNAP25, EXOC4, SYT10, GABRR2, PCDHB10, PCDHB16,
GABBR2, RPS6KA2, NPPC, HTR1D, HTR3D, PCDHB9, KCNMB1, PENK, APBA3, RIT2, AKAP5, KCNIP1, PLP1, HRH4, SLC1A3, GRIA2, APBA2, GABARAP, PTCHD1, SLC6A5, DRD4, GRM2, HTR1B, HAP1, GAD1,
APP, KCND3, DBH, PDYN, CACNA1B, NTSR1, CHRND, CACNB1, SNCG, GIPC1, UTS2, OMP, HTR7, PCDHB6, CD200R1, SNCA, CHRNG, SCN2B, CHRNB2, HTR6, CORT, MPP3, KIF5A, KCNQ2, CHRM4,
SYN2, GPR176, SST, SLC18A2, MAPK1, CDK5, SLC12A7, PCDHB2, CRH, GALR3, CHRNA10, GLRB, CACNB2, GRM7, GRIK1, HTR3B, UNC13C, HOMER1, CHRNB4, HTR1F, NPBWR1, UNC119, HTR2B, SLC18A3, PXMP2,
CHRM2, GRIA1, GRM1, HCRTR1, NRXN2, NPY, SYT9, HRH3, HTR4, PCDHB3, CHRNA4, UNC13B, HTR5A, BSN, HTR3C, SLC1A1, LPAR3, SYPL1, MINK1, DLGAP1, NRXN1, GRIK5, KCNIP2, CBLN1, SLC1A2,
SYT5, HTR3E, RPS6KA3, RAPSN, CHRNA6, KCNMB4, GRIN2B, LLGL1, CHRFAM7A, CACNB3, RPS6KA1, GRM4, SYT6, NPTX2, PCDHB13, SLC12A4, GRIK4, HTR1A, SLC6A1, GRM3, PCDHB11, KCND2, KCNQ3, AKAP9, SYT1,
SLC12A6, NLGN3, CACNB4, SYN1, HCRT, PCDHB14, PCDHB5, APBA1, CACNA1E, CPLX1, PAFAH1B1, CHRNA9, DOC2A, GRIN2A, CHRM3

Link: http://amigo.geneontology.org/amigo/term/GO:0098916
